microRNA set: Tmem87b
Species: Mus musculus
Database: miEAA, miRTarBase mature

microRNAs (4):
- mmu-miR-26a-5p
- mmu-miR-24-3p
- mmu-miR-297a-5p
- mmu-miR-181a-5p
